Organism: Mus musculus
Source: miEAA, GO Annotations indirect mature

microRNAs (16):
mmu-miR-324-3p mmu-miR-296-3p mmu-miR-3065-5p mmu-miR-466k mmu-miR-694 mmu-miR-692 mmu-miR-466l-5p mmu-miR-3102-5p mmu-miR-875-3p mmu-miR-466i-5p mmu-miR-541-5p mmu-miR-466d-5p mmu-miR-26a-5p mmu-miR-7b-5p mmu-miR-297a-5p mmu-miR-1188-5p

microRNA set: phosphatidylinositol bisphosphate binding (GO:1902936)
